# cellular response to temperature stimulus

Organism: Candida tropicalis MYA-3404
Source: Gene Ontology annotations
Aspect: biological process
Evidence codes: IEA electronic annotation

Any process that results in a change in state or activity of a cell (in terms of movement, secretion, enzyme production, gene expression, etc.) as a result of a temperature stimulus.

Genes annotated directly (1):
- PIR1 (beta-1,3-glucan linked protein): acts upstream of or within, IEA

Identifier: GO:0071502
Synonyms: cellular response to thermal stimulus
Parent terms: is a response to temperature stimulus
